ZNF428
Homo sapiens, miEAA, NPInter mature

microRNAs (28):
- hsa-miR-10a-3p
- hsa-miR-10b-3p
- hsa-miR-1202
- hsa-miR-135a-5p
- hsa-miR-135b-3p
- hsa-miR-138-1-3p
- hsa-miR-146a-3p
- hsa-miR-16-1-3p
- hsa-miR-1915-3p
- hsa-miR-193a-3p
- hsa-miR-193b-3p
- hsa-miR-300
- hsa-miR-3119
- hsa-miR-3176
- hsa-miR-3187-3p
- hsa-miR-377-3p
- hsa-miR-381-3p
- hsa-miR-424-3p
- hsa-miR-4261
- hsa-miR-4263
- hsa-miR-4313
- hsa-miR-497-3p
- hsa-miR-499a-3p
- hsa-miR-532-3p
- hsa-miR-545-3p
- hsa-miR-603
- hsa-miR-625-3p
- hsa-miR-711
